Disease: Lipoyl transferase 1 deficiency
Species: Homo sapiens
Database: Orphanet rare diseases and associated genes
Description: A rare inborn error of metabolism disorder, with a highly variable phenotype, typically characterized by neonatal to infancy-onset of seizures, psychomotor delay, and abnormal muscle tone that may include hypo- and/or hypertonia, resulting in generalized weakness, dystonic movements, and/or progressive respiratory distress, associated with severe lactic acidosis and elevated lactate, ketoglutarate and 2-oxoacids in urine. Additional manifestations may include dehydration, vomiting, signs of liver dysfunction, extrapyramidal signs, spastic tetraparesis, brisk deep tendon reflexes, speech impairment, swallowing difficulties, and pulmonary hypertension.
Identifier: ORPHA:401862
Parent terms: is a Lipoic acid biosynthesis defect

Associated genes (1):
- LIPT1 (lipoyltransferase 1): disease-causing germline mutation(s), PMID:24777537
